# abdominal 8 ventral longitudinal muscle cell

Organism: Drosophila melanogaster
Source: FlyBase phenotype annotations (phenotypic class, or the anatomical structure affected)

Any muscle cell (FBbt:00005074) that is part of some abdominal 8 ventral longitudinal muscle (FBbt:00058769).

Genes whose perturbation gives this phenotype (1):
- insc (inscuteable): insc<3> PMID:9347916

Identifier: FBbt:00000969
Synonyms: A8 VL cell; srm cell
Parent terms: is a posterior spiracle retractor muscle cell; is a ventral longitudinal muscle cell; is a hypodermal muscle cell of larval abdominal 8; part of abdominal 8 ventral longitudinal muscle
